Organism: Homo sapiens
Source: SynGO expert annotations, shown on human orthologs

Genes annotated directly (3):
- MGLL (monoglyceride lipase): (Intact tissue, Genetic transformation, Whole-cell patch clamp) PMID 22783023
- ABHD6 (abhydrolase domain containing 6, acylglycerol lipase): (Intact tissue, Cultured neurons, Non-neuronal tissue, Antagonist / agonist, Field recordings, radioisotope assay evidence) PMID 20657592
- PLCB1 (phospholipase C beta 1): (Cultured neurons, Genetic transformation, Electrophysiology) PMID 15664177

Synaptic term: regulation of retrograde trans-synaptic signaling by endocanabinoid
Identifier: GO:0099178
Parent terms: under retrograde trans-synaptic signaling by endocannabinoid
